Organism: Rattus norvegicus
Source: Gene Ontology annotations
Aspect: biological process
Evidence codes: IEA electronic annotation; ISO sequence orthology

Genes annotated directly (3):
- Calcr (calcitonin receptor): involved in, ISO
- Iapp (islet amyloid polypeptide): involved in, IEA; ISO
- Ramp3 (receptor activity modifying protein 3): involved in, ISO

GO term: amylin receptor 3 signaling pathway
The series of molecular signals initiated by an extracellular amylin, or another ligand, combining with an amylin receptor 3 (AMY3), a G protein-coupled receptor complex, on the surface of the target cell. The AMY3 signaling pathway can also be initiated by the amyloid-beta complex. AMY3 signaling results in increased import of calcium ions into the cytosol across plasma membrane, increased phosphorylation of ERK1/2, Act, and a PKA regulatory subunit II, as well as increased expression of cFos.
Identifier: GO:0150061
Synonyms: AMY3 signaling pathway
Parent terms: is a amylin receptor signaling pathway
